Phenotype: stress resistance: decreased (zinc(2+))
Species: Saccharomyces cerevisiae S288C
Database: Saccharomyces Genome Database phenotype annotations
Parent terms: is a stress resistance: decreased

Genes whose perturbation gives this phenotype (3):
- GYP7 (GTPase-activating protein GYP7): null, classical genetics, slight growth defect in the presence of Zn2+, an endosomal pathway stressor PMID:38536036
- MSB3 (Rab GTPase-activating protein MSB3): null, classical genetics, growth defect in the presence of Zn2+, an endosomal pathway stressor PMID:38536036
- VPS21 (Rab family GTPase VPS21): null, classical genetics, slight growth defect in the presence of Zn2+, an endosomal pathway stressor PMID:38536036
